# Eukaryotic 48S preinitiation complex

Organism: Homo sapiens
Source: Enrichr library Jensen COMPARTMENTS
Set type: proteins located in a subcellular compartment
Resource: http://compartments.jensenlab.org/

Genes (14):
EIF2S1, EIF3A, EIF3B, EIF3C, EIF3CL, EIF3D, EIF3E, EIF3F, EIF3G, EIF3H, EIF3J, EIF3K, EIF3L, EIF3M
